# Limb Development (GO:0060173)

Organism: Homo sapiens
Source: Enrichr library GO Biological Process 2026
Set type: genes annotated to a Gene Ontology biological process
Resource: http://www.geneontology.org/

Genes (33):
- RBX1 (ring-box 1)
- SMOC1 (SPARC related modular calcium binding 1)
- INTU (inturned planar cell polarity protein)
- ZNF141 (zinc finger protein 141)
- SALL1 (spalt like transcription factor 1)
- TBX4 (T-box transcription factor 4)
- GPR161 (G protein-coupled receptor 161)
- GLI3 (GLI family zinc finger 3)
- CUL1 (cullin 1)
- KREMEN2 (kringle containing transmembrane protein 2)
- CHD7 (chromodomain helicase DNA binding protein 7)
- FBXW4 (F-box and WD repeat domain containing 4)
- COMP (cartilage oligomeric matrix protein)
- RSPO2 (R-spondin 2)
- LRP4 (LDL receptor related protein 4)
- SKP1 (S-phase kinase associated protein 1)
- DKK1 (dickkopf Wnt signaling pathway inhibitor 1)
- KREMEN1 (kringle containing transmembrane protein 1)
- IFT122 (intraflagellar transport 122)
- GREM1 (gremlin 1, DAN family BMP antagonist)
- KAT2A (lysine acetyltransferase 2A)
- KDF1 (keratinocyte differentiation factor 1)
- NOG (noggin)
- LNPK (lunapark, ER junction formation factor)
- CIBAR1 (CBY1 interacting BAR domain containing 1)
- ZNRF3 (zinc and ring finger 3)
- PCSK5 (proprotein convertase subtilisin/kexin type 5)
- IQCE (IQ motif containing E)
- PTCH1 (patched 1)
- CRBN (cereblon)
- KAT2B (lysine acetyltransferase 2B)
- MAP3K20 (mitogen-activated protein kinase kinase kinase 20)
- MEGF8 (multiple EGF like domains 8)
